Set: 16953557-table1
Species: Mus musculus
Database: Enrichr library GeneSigDB
Study: PMID:16953557
Set type: gene signatures transcribed from tables of published papers
Resource: https://pubmed.ncbi.nlm.nih.gov/22110038/

Genes (25):
- Ca2 (carbonic anhydrase 2)
- Marcks (myristoylated alanine rich protein kinase C substrate)
- Cpe (carboxypeptidase E)
- AC130841.2
- Nucb2 (nucleobindin 2)
- H2-Ab1 (histocompatibility 2, class II antigen A, beta 1)
- Nupr1 (nuclear protein transcription regulator 1)
- Nfatc1 (nuclear factor of activated T cells, cytoplasmic, calcineurin dependent 1)
- Ltb (lymphotoxin B)
- Cd74 (CD74 antigen (invariant polypeptide of major histocompatibility complex, class II antigen-associated))
- H2-Aa (histocompatibility 2, class II antigen A, alpha)
- Tmsb10 (thymosin beta 10)
- Cdkn2d (cyclin dependent kinase inhibitor 2D)
- Atf3 (activating transcription factor 3)
- Ptp4a3 (protein tyrosine phosphatase 4a3)
- Rnf8 (ring finger protein 8)
- Cxcr4 (C-X-C motif chemokine receptor 4)
- Cd72 (CD72 antigen)
- Crip1 (cysteine-rich protein 1)
- Guca1a (guanylate cyclase activator 1a (retina))
- Vcam1 (vascular cell adhesion molecule 1)
- Slfn2 (schlafen 2)
- Sfxn2 (sideroflexin 2)
- Lcp2 (lymphocyte cytosolic protein 2)
- Ackr3 (atypical chemokine receptor 3)
